TG(14:0/18:3(9Z,12Z,15Z)/18:4(6Z,9Z,12Z,15Z))
Homo sapiens, Harmonizome dataset HMDB Metabolites of Enzymes

Link: http://www.hmdb.ca/metabolites/HMDB42775
Set type: metabolite
Association: protein-metabolite associations by manual literature curation
Measurement: association by literature curation

Genes (34):
APOA1, APOA4, APOA5, APOB, APOC3, APOE, CD36, CEL, CES1, CETP, CPT1A, CPT1B, CPT2, DGAT1, DGAT2, LIPA, LIPC, LIPE, LIPF, LIPG, LPL, MGLL, MOGAT1, MOGAT2, MOGAT3,
MTTP, P4HB, PLB1, PNLIP, PNLIPRP1, PNLIPRP2, PNPLA3, PNPLA4, SLC27A1
